Organism: Homo sapiens
Source: Human Phenotype Ontology gene annotations

Genes with this phenotype in their diseases (1):
- LRP2 (LDL receptor related protein 2): Donnai-Barrow syndrome (OMIM:222448, 100%)

Phenotype: Non-acidotic proximal tubulopathy
A type of proximal renal tubulopathy characterized by resorption defects leading to glycosuria, aminoaciduria, tubular proteinuria, renal hypophosphatemia, and urate tubular hyporeabsorption without bicarbonate loss.
Identifier: HP:0005574
Parent terms: is a Proximal tubulopathy
